Organism: Bos taurus
Source: Gene Ontology annotations
Aspect: molecular function
Evidence codes: IBA biological aspect of ancestor; IEA electronic annotation

Genes annotated directly (2):
- TIRAP (TIR domain containing adaptor protein): enables, IBA; IEA
- LY96 (lymphocyte antigen 96): enables, IEA

GO term: Toll-like receptor 4 binding
Binding to a Toll-like 4 protein, a pattern recognition receptor that binds bacterial lipopolysaccharide (LPS) to initiate an innate immune response.
Identifier: GO:0035662
Synonyms: TLR4 binding
Parent terms: is a Toll-like receptor binding
